Set: Cytokine, IL-1-like
Species: Homo sapiens
Database: Harmonizome dataset InterPro Predicted Protein Domain Annotations
Link: https://www.ebi.ac.uk/interpro/entry/IPR008996
Set type: protein domain
Association: protein-protein domain associations by sequence similarity to domain signatures
Measurement: association by computational motif search

Genes (33):
FGF5, FGF6, IL1RN, FGF13, IL36G, IL36B, IL38, FGF20, FGF11, IL36RN, IL1A, IL37, FGF9, FGF17, FGF4, IL1B, FGF3, FGF21, FGF18, FGF1, FGF22, ADARB1, FGF7, FGF12, FGF14,
IL36A, FGF2, FGF16, FGF10, FGF23, IL18, FGF8, FGF19
